Organism: Drosophila melanogaster
Source: FlyBase gene groups

Members (10):
Abca3, CG1494, CG1801, CG31213, CG42816, CG43672, CG6052, CG8908, Eato, ldd

Gene group: Abca atp-binding cassette transporter subfamily (ABCA)
Identifier: FBgg0000544
Parent terms: subgroup of Atp-binding cassette transporters (ABC-T)
